Gene set: TG(20:3n6/24:0/20:5(5Z,8Z,11Z,14Z,17Z))
Species: Homo sapiens
Database: Harmonizome dataset HMDB Metabolites of Enzymes
Link: http://www.hmdb.ca/metabolites/HMDB53733
Set type: metabolite
Association: protein-metabolite associations by manual literature curation
Measurement: association by literature curation

Genes (34):
APOA1, APOA4, APOA5, APOB, APOC3, APOE, CD36, CEL, CES1, CETP, CPT1A, CPT1B, CPT2, DGAT1, DGAT2, LIPA, LIPC, LIPE, LIPF, LIPG, LPL, MGLL, MOGAT1, MOGAT2, MOGAT3,
MTTP, P4HB, PLB1, PNLIP, PNLIPRP1, PNLIPRP2, PNPLA3, PNPLA4, SLC27A1
